Gene set: interactive
Species: Homo sapiens
Database: Harmonizome dataset GeneRIF Biological Term Annotations
Set type: biological term
Association: gene-biological term associations from literature-supported statements describing functions of genes
Measurement: association by literature curation

Genes (105):
ABCA1, ABCC1, ACHE, ADRB2, AGER, APEX1, APLN, APLNR, APOE, APOH, ARID1A, ARID3B, ATP5F1A, BCL2, BDNF, BMP2, BMP4, CA2, CCL3L1, CCR5, CETP, COL1A1, COMT, COPS5, CRYAA,
CRYAB, CRYBA1, CSF1, CSF1R, CXCL8, DLGAP3, ELANE, ESR1, F2, F8, F9, FGB, FGF2, GNB3, GSTM1, HABP2, HJV, HNF4A, HRG, HSPA1A, HSPA1B, HSPA1L, HSPG2, HTR2A, IFNA1,
IFNA8, IFNAR1, IFNAR2, IL10, IL11, IL1A, IL6, IRF6, KDM1A, KDM5B, KIT, KITLG, LEPR, LIPC, LMNA, LPA, MDM2, MIR125A, MIR125B1, MIR125B2, MTHFR, MUTYH, NAT2, NCAM1, NR3C1,
NTF3, NTRK2, OGG1, PCBP1, PCGF6, PDCD6IP, PDGFRB, PELP1, PLAGL2, PLIN1, PON1, PON2, PPARA, PPARD, PPARG, PRKAA1, PRKAA2, SERPINB5, SIRT1, SLC1A1, SLC6A3, SLC6A4, SP1, STAT3, TGFB1,
TNF, TP53, UBE2I, XPA, XRCC1
